FOXRED1
Homo sapiens, miEAA, miRTarBase mature

microRNAs (2):
- hsa-miR-324-3p
- hsa-let-7b-5p
